Organism: Homo sapiens
Source: miEAA, NPInter mature

microRNAs (87):
hsa-miR-544a hsa-miR-4291 hsa-miR-323a-3p hsa-miR-4307 hsa-miR-29b-2-5p hsa-miR-186-3p hsa-miR-548t-5p hsa-miR-1264 hsa-miR-1271-5p hsa-miR-600 hsa-miR-1205 hsa-miR-196b-3p hsa-miR-421 hsa-miR-376a-3p hsa-miR-922 hsa-miR-212-5p hsa-miR-195-3p hsa-miR-30c-1-3p hsa-miR-96-3p hsa-miR-511-5p hsa-miR-7-1-3p hsa-miR-1179 hsa-miR-497-3p hsa-miR-320b hsa-miR-1306-3p
hsa-miR-4302 hsa-miR-130b-3p hsa-miR-130a-3p hsa-miR-548u hsa-miR-524-3p hsa-miR-561-3p hsa-miR-493-3p hsa-miR-767-3p hsa-miR-3128 hsa-miR-103b hsa-miR-214-3p hsa-miR-4323 hsa-miR-132-3p hsa-miR-885-3p hsa-miR-425-5p hsa-miR-144-3p hsa-miR-122-3p hsa-miR-657 hsa-miR-376b-3p hsa-miR-320a-3p hsa-miR-320d hsa-miR-19b-1-5p hsa-miR-335-3p hsa-miR-4282 hsa-miR-16-1-3p
hsa-miR-589-3p hsa-miR-761 hsa-miR-520d-3p hsa-miR-2277-3p hsa-miR-5688 hsa-miR-3065-3p hsa-miR-875-3p hsa-miR-454-3p hsa-miR-7-2-3p hsa-miR-182-3p hsa-miR-495-3p hsa-miR-2278 hsa-miR-514b-3p hsa-miR-670-3p hsa-miR-579-3p hsa-miR-520f-3p hsa-miR-513c-5p hsa-miR-4263 hsa-miR-3158-3p hsa-miR-370-3p hsa-miR-489-3p hsa-miR-526b-3p hsa-miR-642a-5p hsa-miR-30a-3p hsa-miR-15b-3p
hsa-miR-30e-3p hsa-miR-3121-3p hsa-miR-576-3p hsa-miR-486-3p hsa-miR-15a-3p hsa-miR-548n hsa-miR-320c hsa-miR-1183 hsa-miR-548b-3p hsa-miR-30d-3p hsa-miR-593-3p hsa-miR-30b-3p

microRNA set: ADSS
